Disease: Liddle syndrome
Species: Danio rerio
Database: Alliance of Genome Resources disease annotations
Description: A renal tubular transport disease that is characterized by hypertension and hypokalemia caused by dysregulation of epithelial sodium channels causing over expression of the channel.
Identifier: DOID:0050477
Synonyms: Liddle's syndrome; LIDLS; pseudoaldosteronism
Parent terms: is a syndrome; is a renal tubular transport disease
Evidence codes: IEA electronic annotation

Associated genes (5):
- nedd4l (NEDD4 like E3 ubiquitin protein ligase): implicated via orthology, IEA based on RSP5 (Sce)
- itchb (itchy E3 ubiquitin protein ligase b): implicated via orthology, IEA based on RSP5 (Sce)
- hecw1b (HECT, C2 and WW domain containing E3 ubiquitin protein ligase 1b): implicated via orthology, IEA based on RSP5 (Sce)
- itcha (itchy E3 ubiquitin protein ligase a): implicated via orthology, IEA based on RSP5 (Sce)
- nedd4a (NEDD4 E3 ubiquitin protein ligase a): implicated via orthology, IEA based on RSP5 (Sce)
